# extrinsic component of presynaptic membrane

Organism: Gallus gallus
Source: Gene Ontology annotations
Aspect: cellular component
Evidence codes: IEA electronic annotation

The component of the presynaptic membrane consisting of gene products and protein complexes that are loosely bound to one of its surfaces, but not integrated into the hydrophobic region.

Genes annotated directly (1):
- C1QA (complement C1q A chain): is active in, IEA

Further genes annotated to more specific terms (4):
DNAJC6, PICALM, PICALML, SNAP91

Identifier: GO:0098888
Synonyms: extrinsic component of presynaptic plasma membrane
Parent terms: is a extrinsic component of synaptic membrane; part of presynaptic membrane
Child terms with annotated genes: extrinsic component of presynaptic endocytic zone membrane (4)
